# ADD1

Organism: Homo sapiens
Source: Harmonizome dataset NURSA Protein-Protein Interactions
Set type: interacting protein
Association: protein-protein associations by co-occurrence of proteins in complexes recovered using IP-MS
Measurement: protein complex by immuno-precipitation followed by mass spectrometry

adducin 1 (alpha). Adducins are a family of cytoskeleton proteins encoded by three genes (alpha, beta, gamma). Adducin is a heterodimeric protein that consists of related subunits, which are produced from distinct genes but share a similar structure. Alpha- and beta-adducin include a protease-resistant N-terminal region and a protease-sensitive, hydrophilic C-terminal region. Alpha- and gamma-adducins are ubiquitously expressed. In contrast, beta-adducin is expressed at high levels in brain and hematopoietic tissues. Adducin binds with high affinity to Ca(2+)/calmodulin and is a substrate for protein kinases A and C. Alternative splicing results in multiple variants encoding distinct isoforms; however, not all variants have been fully described. [provided by RefSeq, Jul 2008] (NCBI Entrez Gene Database, 118)

Genes (1):
- ADD3 (adducin 3)

Link: http://www.ncbi.nlm.nih.gov/gene/118
